GO term: cholinergic synapse
Species: Danio rerio
Database: Gene Ontology annotations
Description: A synapse that uses acetylcholine as a neurotransmitter.
Identifier: GO:0098981
Parent terms: is a synapse
Aspect: cellular component
Evidence codes: IBA biological aspect of ancestor

Genes annotated directly (2):
- chrna11 (cholinergic receptor, nicotinic, alpha 11): is active in, IBA
- chrna8 (cholinergic receptor, nicotinic, alpha 8): is active in, IBA
